Organism: Mus musculus
Source: miEAA, miRBase Seed family mature

microRNAs (2):
- mmu-miR-6963-5p
- mmu-miR-7656-5p

microRNA set: GUGGGAU
